MAGI2-AS
Homo sapiens, LncTarD

Positively regulated targets (1):
- PTEN (phosphatase and tensin homolog): Breast cancer, sponge, cell migration(-);cell invasion(-); PMID 30883342
